# Adrenaline,noradrenaline inhibits insulin secretion

Organism: Homo sapiens
Source: Harmonizome dataset Reactome Pathways 2014
Set type: pathway

Genes (28):
- ADCY5 (adenylate cyclase 5)
- ADCY6 (adenylate cyclase 6)
- ADRA2A (adrenoceptor alpha 2A)
- ADRA2C (adrenoceptor alpha 2C)
- CACNA1C (calcium voltage-gated channel subunit alpha1 C)
- CACNA1D (calcium voltage-gated channel subunit alpha1 D)
- CACNA2D2 (calcium voltage-gated channel auxiliary subunit alpha2delta 2)
- CACNB2 (calcium voltage-gated channel auxiliary subunit beta 2)
- CACNB3 (calcium voltage-gated channel auxiliary subunit beta 3)
- GNAI1 (G protein subunit alpha i1)
- GNAI2 (G protein subunit alpha i2)
- GNB1 (G protein subunit beta 1)
- GNB2 (G protein subunit beta 2)
- GNB3 (G protein subunit beta 3)
- GNB4 (G protein subunit beta 4)
- GNB5 (G protein subunit beta 5)
- GNG10 (G protein subunit gamma 10)
- GNG11 (G protein subunit gamma 11)
- GNG12 (G protein subunit gamma 12)
- GNG13 (G protein subunit gamma 13)
- GNG2 (G protein subunit gamma 2)
- GNG3 (G protein subunit gamma 3)
- GNG4 (G protein subunit gamma 4)
- GNG5 (G protein subunit gamma 5)
- GNG7 (G protein subunit gamma 7)
- GNG8 (G protein subunit gamma 8)
- GNGT1 (G protein subunit gamma transducin 1)
- GNGT2 (G protein subunit gamma transducin 2)

Link: http://www.reactome.org/PathwayBrowser/#/R-HSA-400042
